# phosphatidylglycerol biosynthetic process

Organism: Canis lupus familiaris
Source: Gene Ontology annotations
Aspect: biological process
Evidence codes: IEA electronic annotation

The chemical reactions and pathways resulting in the formation of phosphatidylglycerols, any of a class of phospholipids in which the phosphatidyl group is esterified to the hydroxyl group of glycerol.

Genes annotated directly (1):
- PGS1 (phosphatidylglycerophosphate synthase 1): involved in, IEA

Further genes annotated to more specific terms (2):
- PTPMT1 (protein tyrosine phosphatase mitochondrial 1)
- TAMM41 (TAM41 mitochondrial translocator assembly and maintenance homolog)

Identifier: GO:0006655
Synonyms: phosphatidylglycerol anabolism; phosphatidylglycerol biosynthesis; phosphatidylglycerol formation; phosphatidylglycerol synthesis
Parent terms: is a phosphatidylglycerol metabolic process; is a glycerophospholipid biosynthetic process
Child terms with annotated genes: cardiolipin biosynthetic process (3)
